Pathway: lipoate biosynthesis and incorporation II
Species: Mus musculus
Database: MouseCyc, ConsensusPathDB

Genes (1):
Lias
